GO term: oxoglutarate dehydrogenase complex
Species: Xenopus tropicalis
Database: Gene Ontology annotations
Description: A multi-enzyme complex that catalyzes the oxidative decarboxylation of alpha-ketoglutarate (also known as 2-oxoglutarate) to form succinyl-CoA. The complex comprises multiple copies of three enzymes referred to as E1, E2 and E3: oxoglutarate dehydrogenase (lipoamide) (E1), dihydrolipoamide S-succinyltransferase (E2) and dihydrolipoamide dehydrogenase (E3). Additional proteins may also be present.
Identifier: GO:0045252
Synonyms: alpha-ketoglutarate dehydrogenase complex; dihydrolipoamide S-succinyltransferase complex; KGDHC
Parent terms: is a tricarboxylic acid cycle heteromeric enzyme complex; is a alpha-ketoacid dehydrogenase complex; is a transferase complex
Aspect: cellular component
Evidence codes: IBA biological aspect of ancestor; IEA electronic annotation; ISS sequence or structural similarity

Genes annotated directly (6):
- ogdhl (oxoglutarate dehydrogenase like): part of, IBA
- abhd11 (abhydrolase domain containing 11): part of, ISS
- dld (dihydrolipoamide dehydrogenase): part of, IEA; IBA
- ogdh (oxoglutarate dehydrogenase): part of, IBA
- kgd4 (alpha-ketoglutarate dehydrogenase subunit 4): part of, IBA
- dlst (dihydrolipoamide S-succinyltransferase (E2 component of 2-oxo-glutarate complex)): part of, IEA
